Set: rRNA processing (GO:0006364)
Species: Caenorhabditis elegans
Database: WormEnrichr library Coexpression Predicted GO Biological Process 2018
Set type: genes predicted for the term from their co-expression with genes already linked to it

Genes (142):
aatf-1, acin-1, agt-1, arch-1, arx-5, arx-7, B0024.11, bop-1, C16A3.6, C18A3.3, C25G4.2, C43E11.9, C47G2.3, ciao-1, coq-4, cps-6, csc-1, csn-5, cyn-13, dao-5, dcr-1, ddb-1, ddx-23, dis-3, dkc-1,
dnc-4, E02H1.1, eif-6, elpc-1, elpc-3, elpc-4, emg-1, eri-3, exos-7, exos-9, F29A7.6, F37F2.2, F45G2.9, F52C12.2, F52C12.6, F52C6.3, F53E10.6, F55F8.3, F56B3.11, garr-1, gldi-1, gtf-2H4, H06I04.3, htp-3, ife-2,
ife-5, immp-1, JC8.4, jmjd-1.2, K05C4.5, K10C3.5, K12H4.3, lars-1, lars-2, leo-1, lpd-6, lpd-7, lsm-1, lsm-4, lsm-5, mes-3, mog-7, mrpl-13, mrpl-20, mrpl-55, mrps-11, mrps-16, mtr-4, mtrf-1L, nath-10,
nobh-1, nog-1, nol-10, nol-14, nol-16, nol-53, nrde-1, nst-1, nsun-1, nsun-5, oxy-4, parn-1, pars-2, pmlr-1, popl-4, prdx-6, pro-1, pro-2, prp-3, puf-12, pus-1, rad-50, rbd-1, rha-2, riok-2,
rnf-113, rpc-11, rpc-25, rrp-1, rrsr-1, rsl-24D1, seld-1, set-29, shq-1, smg-8, snr-3, snr-5, snu-13, T22H9.1, T23D8.3, tac-1, taf-11.3, tag-151, teg-4, thoc-2, tin-10, tipn-1, toe-1, top-3A, utp-11,
W09C5.1, wdr-46, xnp-1, Y39B6A.34, Y41C4A.9, Y45F10D.7, Y48A6B.3, Y48B6A.13, Y52B11A.10, Y53C12B.1, Y53F4B.14, Y54E10A.10, Y61A9LA.10, ZK1127.4, ZK1127.5, znf-593, znf-622
